# Neurofibromatosis

Organism: Homo sapiens
Source: Enrichr library Rare Diseases GeneRIF Gene Lists
Set type: genes associated with a disease
Resource: https://www.ncbi.nlm.nih.gov/gene/about-generif

Genes (298):
ACE, ADAP2, AHR, AJUBA, AKT1, ALDH1A1, ALPL, AMOT, ANO1, APOB, APOBEC1, ARHGEF7, ATAD5, ATRX, AURKA, AXL, BCL2L1, BIRC5, BMP2, BNIP3, BRAF, BRCA1, BRCA2, BRCC3, BRD4,
BRIP1, BUB1B, CADM1, CALM1, CAV1, CBL, CCL5, CCN1, CCN2, CCN3, CCN4, CCN5, CCNB1IP1, CD34, CD44, CDH1, CDKN1A, CDKN2A, CDKN2B, CDKN2B-AS1, CHEK2, CNNM4, COQ6, CRABP2, CRLF3,
CRTC1, CSNK2A1, CTNNA3, CTNNB1, CUL4A, CX3CR1, CXCL12, CXCR4, CYP19A1, DACH1, DAXX, DCAF1, DDB1, DHH, DMD, DNMT1, DPRXP4, DPYSL2, DYNC1H1, EED, EGF, EGFR, EIF3A, ELP1, ENO2,
EPB41L3, EPO, EPOR, ERBB2, ETV5, EYA4, EZH2, EZR, FABP7, FAF2, FASN, FGF2, FGFR3, FLT1, FOS, GAP43, GAS6, GDNF, GH1, GNAS, GRB2, GTPBP4, H3C1, HGS, HIF1A,
HIPK2, HMMR, HRAS, HSF1, IDH1, IGF1R, IGFBP1, IKBKG, IL12RB1, IL1B, IL6, IRS2, JAK2, JUN, KDM2B, KDM5C, KDM6A, KDR, KIF5B, KIR2DL5A, KIT, KITLG, KLF4, KPNB1, KRAS,
KSR1, L1CAM, LATS1, LATS2, LIMK2, LOC107984974, LOC646030, LRP6, LRPPRC, LRRC37B, LZTR1, MAF, MAGEA3, MAGEB2, MAP2K1, MAP2K2, MAP3K11, MAPK1, MATN2, MAX, MDK, MDM2, MED28, MEIS1, MEN1,
MET, METAP2, MIB1, MIR10B, MIR125A, MIR152, MIR200A, MIR204, MIR21, MIR296, MIR29C, MIR30D, MIRLET7A1, MKI67, MLH1, MME, MMP13, MN1, MPP1, MPZ, MSH2, MSH6, MTHFR, MTOR, MUC16,
MYC, NEK2, NES, NF1, NF2, NFIB, NHERF1, NKX2-5, NOTCH1, NR0B1, NRAS, NRG1, OMG, PAK1, PAK2, PAK3, PBK, PBX3, PDCD10, PDCD6IP, PDGFA, PDGFD, PDGFRA, PDGFRB, PDLIM2,
PDPN, PIK3CA, PMM2, PMS2, PPP1R14A, PPP1R16B, PRKAR1A, PRKCZ, PRNP, PTEN, PTGS2, PTK2, PTPN11, PTPRJ, RAC1, RAF1, RALA, RALGDS, RASA1, RASSF1, RB1, RBX1, RELA, RET, RNF135,
RNF213, RPS17P3, RPSA, RYR1, S100B, SDCBP, SDHB, SDHC, SDHD, SEMA3F, SEMA4F, SERPINF1, SETD2, SGSM3, SH3GL1P2, SHANK3, SHOC2, SIX1, SLC6A4, SLC9A1, SLIT2, SMARCB1, SMARCE1, SMO, SOS1,
SOX10, SOX9, SPP1, SPRED1, SPRED2, SRC, SST, SSTR2, STAT3, STAT5A, STK3, SUFU, SUZ12, SUZ12P1, TAGLN, TARBP2, TBPL1, TEFM, TERT, TET2, TGFB1, TIMP3, TK1, TNC, TNF,
TNFSF10, TNXB, TOP2A, TP53, TPT1, TPX2, TRAF7, TSC1, TSC2, TYK2, TYMS, U2AF2, UHMK1, UTP6, VCP, VEGFA, VHL, WWC1, WWOX, YAP1, YWHAB, YWHAG, YWHAH
